autosomal recessive nonsyndromic deafness 122
Homo sapiens, Alliance of Genome Resources disease annotations

An autosomal recessive nonsyndromic deafness characterized by postnatal onset of sensorineural hearing loss, affecting high frequencies first and progressing to deficits in all frequencies, that results in deafness by the second or third decade and has material basis in compound heterozygous mutation in the TMTC4 gene on chromosome 13q32.

Identifier: DOID:0070669
Synonyms: DEAFNESS, AUTOSOMAL RECESSIVE 122; DFNB122; HEARING LOSS, AUTOSOMAL RECESSIVE 122
Parent terms: is a autosomal recessive nonsyndromic deafness
Evidence codes: IAGP association of genotype and phenotype; IEA electronic annotation

Associated genes (1):
- TMTC4 (transmembrane O-mannosyltransferase targeting cadherins 4): implicated, IAGP | implicated via orthology, IEA based on Tmtc4 (Mmu)
